LINC02131
Homo sapiens, Enrichr library lncHUB lncRNA Co-Expression

Set type: genes whose expression correlates most with the named gene across public RNA-seq samples
Resource: https://amp.pharm.mssm.edu/lnchub/

Genes (100):
FNDC3B, NUCB2, TSSK4, MYB, PLPPR3, CST7, HGF, DENND10, SPDYE21, HRH4, ACCS, CTSG, SPN, AGAP4, TSPOAP1, STAB1, AGAP9, SPDYE2B, C9orf43, RFX8, DENND3, CLEC11A, ELANE, NME8, SPDYE16,
SPDYE8, SPDYE9, EBLN2, RREB1, SPDYE2, ZNF445, GOLGA8O, GOLGA8Q, GOLGA8T, TEC, AGAP6, FAM95C, NPIPB9, CCDC200, NFE2, CYTL1, MACROH2A1, TEX52, ARL17A, VSTM1, ELF2, AZU1, CPA3, LYST, MIS18BP1,
ATP8B4, TARM1, GOLGA8K, AGO3, POLG2, LRRC37B, RAB44, AFF2, SYNE3, ADGRE2, NKTR, ATG16L2, GOLGA8N, PRSS57, CD33, LTK, FAM186B, CEBPE, AGAP5, SPDYE6, RASGRP2, P2RY8, ZNF660, CD96, ZNF439,
DOCK5, RNASE3, NDST2, ZNF70, GFI1, LINGO3, MPO, NPIPB5, CLTCL1, CTSW, PIKFYVE, LRRC37A, UNCX, GOLGA8R, ANKRD18A, SLC22A16, PEAK3, SPDYE5, SPDYE1, BTBD18, ARMH1, CSF3R, DMXL2, NUTM2G, NTNG2
